# branched-chain amino acid catabolic process

Organism: Mus musculus
Source: Gene Ontology annotations
Aspect: biological process
Evidence codes: IBA biological aspect of ancestor; IDA direct assay; IEA electronic annotation; IMP mutant phenotype; ISO sequence orthology; ISS sequence or structural similarity

The chemical reactions and pathways resulting in the breakdown of amino acids containing a branched carbon skeleton, comprising isoleucine, leucine and valine.

Genes annotated directly (12):
- Bcat1 (branched chain aminotransferase 1, cytosolic): acts upstream of or within, IDA PMID:14755340
- Bcat2 (branched chain aminotransferase 2, mitochondrial): acts upstream of or within, IMP PMID:14755340 | involved in, IMP PMID:17767905; IMP PMID:35075301; ISO; IEA
- Bckdha (branched chain ketoacid dehydrogenase E1, alpha polypeptide): involved in, ISS; IBA; ISO; IEA
- Bckdhb (branched chain ketoacid dehydrogenase E1, beta polypeptide): involved in, ISS; IBA; IEA; ISO
- Bckdk (branched chain ketoacid dehydrogenase kinase): involved in, ISS; ISO; IEA
- Dbt (dihydrolipoamide branched chain transacylase E2): involved in, ISO; IEA
- Dld (dihydrolipoamide dehydrogenase): involved in, ISO; IEA
- Glud1 (glutamate dehydrogenase 1): involved in, ISO
- Ivd (isovaleryl coenzyme A dehydrogenase): involved in, ISS; ISO
- Pcx (pyruvate carboxylase): involved in, ISO
- Ppm1k (protein phosphatase 1K (PP2C domain containing)): involved in, IEA; ISO
- Slc25a44 (solute carrier family 25, member 44): involved in, IMP PMID:31435015; IEA; ISO

Further genes annotated to more specific terms (13):
- Acad8 (acyl-Coenzyme A dehydrogenase family, member 8)
- Acadsb (acyl-Coenzyme A dehydrogenase, short/branched chain)
- Acat1 (acetyl-Coenzyme A acetyltransferase 1)
- Aldh6a1 (aldehyde dehydrogenase family 6, subfamily A1)
- Auh (AU RNA binding protein/enoyl-coenzyme A hydratase)
- Echs1 (enoyl Coenzyme A hydratase, short chain, 1, mitochondrial)
- Hibadh (3-hydroxyisobutyrate dehydrogenase)
- Hibch (3-hydroxyisobutyryl-Coenzyme A hydrolase)
- Hmgcl (3-hydroxy-3-methylglutaryl-Coenzyme A lyase)
- Hmgcll1 (3-hydroxymethyl-3-methylglutaryl-Coenzyme A lyase-like 1)
- Hsd17b10 (hydroxysteroid (17-beta) dehydrogenase 10)
- Mccc1 (methylcrotonoyl-Coenzyme A carboxylase 1 (alpha))
- Mccc2 (methylcrotonoyl-Coenzyme A carboxylase 2 (beta))

Identifier: GO:0009083
Synonyms: branched chain family amino acid breakdown; branched chain family amino acid catabolic process; branched chain family amino acid catabolism; branched chain family amino acid degradation
Parent terms: is a amino acid catabolic process; is a branched-chain amino acid metabolic process; is a carboxylic acid catabolic process
Child terms with annotated genes: L-isoleucine catabolic process (9); L-leucine catabolic process (12); L-valine catabolic process (11); branched-chain alpha-keto acid decarboxylation to branched-chain acyl-CoA (4)
